# larval RP2 motor neuron of abdominal 7 neuromere

Organism: Drosophila melanogaster
Source: FlyBase phenotype annotations (phenotypic class, or the anatomical structure affected)

Larval RP2 motor neuron with its soma in the abdominal 7 neuromere. It forms type Is synapses to a muscle cell of abdominal 7 dorsal acute muscle 3 and a muscle cell of abdominal 7 dorsal oblique muscle 5 and a muscle cell of abdominal 7 dorsal acute muscle 1 and a muscle cell of abdominal 7 dorsal oblique muscle 4 and a muscle cell of abdominal 7 dorsal acute muscle 2 and a muscle cell of abdominal 7 dorsal oblique muscle 1 and a muscle cell of abdominal 7 dorsal transverse muscle 1 and a muscle cell of abdominal 7 lateral longitudinal muscle 1 and a muscle cell of abdominal 7 dorsal oblique muscle 2.

Genes whose perturbation gives this phenotype (1):
- klu (klumpfuss): klu<212lR51C> PMID:9192868

Identifier: FBbt:00002214
Synonyms: A7 MNISN-Is; A7 RP2 MN; abdominal 7 dorsal motor neuron; abdominal 7 MNISN-Is; abdominal 7 RP2 MN; abdominal 7 RP2 neuron
Parent terms: is a larval abdominal 7 neuron; is a larval A1-7-innervating RP2 motor neuron
